# Molluscum contagiosum virus subtype 1 MC003L (gene: MC003L)

Organism: Homo sapiens
Source: Enrichr library Virus-Host PPI P-HIPSTer 2020
Set type: human proteins that interact, or are predicted to interact, with a virus or viral protein
Resource: http://phipster.org/

Genes (41):
ARHGEF4, ATM, B2M, BAG3, CD8A, CDK2, CSNK2A1, CTNNB1, DIAPH1, EGFR, EVL, EZR, FASLG, FN1, GRB2, GSK3B, HSP90AA1, HSP90AB1, HSPA5, ITGA4, KIR3DS1, LILRB1, LILRB2, MSN, PFAS,
PSMD4, SFN, SMAD3, SRC, SRPK2, STAT1, STAT3, TARS1, VARS1, VCAM1, YWHAB, YWHAE, YWHAG, YWHAH, YWHAQ, YWHAZ
